Organism: Mus musculus
Source: Enrichr library MGI Mammalian Phenotype Level 4 2024
Set type: genes associated with a phenotype
Resource: http://www.informatics.jax.org/

Genes (29):
- Abhd5 (abhydrolase domain containing 5)
- Cbs (cystathionine beta-synthase)
- Chuk (conserved helix-loop-helix ubiquitous kinase)
- Cyp27b1 (cytochrome P450, family 27, subfamily b, polypeptide 1)
- Grhl3 (grainyhead like transcription factor 3)
- Hr (Hr, lysine demethylase and nuclear receptor corepressor)
- Ift27 (intraflagellar transport 27)
- Irf6 (interferon regulatory factor 6)
- Itgb5 (integrin beta 5)
- Kdf1 (keratinocyte differentiation factor 1)
- Krt2 (keratin 2)
- Loxl2 (lysyl oxidase-like 2)
- Lrig1 (leucine-rich repeats and immunoglobulin-like domains 1)
- Plcd1 (phospholipase C, delta 1)
- Pou2f3 (POU domain, class 2, transcription factor 3)
- Ppara (peroxisome proliferator activated receptor alpha)
- Ptgs1 (prostaglandin-endoperoxide synthase 1)
- Ptgs2 (prostaglandin-endoperoxide synthase 2)
- Rassf9 (Ras association (RalGDS/AF-6) domain family (N-terminal) member 9)
- Dsc1 (desmocollin 1)
- Ripk4 (receptor-interacting serine-threonine kinase 4)
- Sav1 (salvador family WW domain containing 1)
- Sfn (stratifin)
- Sgpp1 (sphingosine-1-phosphate phosphatase 1)
- St14 (suppression of tumorigenicity 14 (colon carcinoma))
- THUMPD3-AS1
- TP63
- Tuft1 (tuftelin 1)
- Zfp750 (zinc finger protein 750)

Gene list: Abnormal Keratinocyte Differentiation MP:0002656
